iModulon: insertion
Organism: Escherichia coli K-12
Source: iModulonDB, PRECISE 278
Method: independent component analysis of RNA-seq profiles; genes with weights of opposite sign move in opposite directions
Function: IS2 insertion element after laboratory evolution
Category: Genomic Alterations

Genes (9):
- insC3 (IS2 insertion element repressor InsA): weight +0.154
- insD4 (IS2 insertion element protein InsB): weight +0.145
- insD3 (IS2 insertion element protein InsB): weight +0.144
- insC2 (IS2 insertion element repressor InsA): weight +0.140
- insD2 (IS2 insertion element protein InsB): weight +0.136
- insC4 (IS2 insertion element repressor InsA): weight +0.136
- yfhL (putative 4Fe-4S cluster-containing protein YfhL): weight -0.111
- aaaD (pseudo): weight -0.103
- yqaE (Pmp3 family protein YqaE): weight -0.101
